Organism: Homo sapiens
Source: miEAA, miRBase Seed family mature

microRNAs (1):
hsa-miR-330-3p

microRNA set: CAAAGCA
